GO term: histone H3K27me3 reader activity
Species: Xenopus laevis
Database: Gene Ontology annotations
Description: A histone reader that recognizes a histone H3 trimethylated at lysine 27.
Identifier: GO:0061628
Parent terms: is a histone H3 reader activity
Aspect: molecular function
Evidence codes: ISS sequence or structural similarity

Genes annotated directly (1):
- lrwd1.L (leucine-rich repeats and WD repeat domain containing 1 L homeolog): enables, ISS
